conditioned taste aversion
Rattus norvegicus, Rat Genome Database behavior ontology annotations

Identifier: NBO:0000211
Parent terms: is a classical conditioning
Evidence codes: IMP mutant phenotype

Genes annotated directly (1):
- Oprk1 (opioid receptor, kappa 1): IMP PMID:23276674
